Organism: Homo sapiens
Source: miEAA, miRPathDB GO Cellular component mature

microRNAs (1):
hsa-miR-4267

microRNA set: guanyl-nucleotide exchange factor complex
